Organism: Xenopus tropicalis
Source: Gene Ontology annotations
Aspect: biological process
Evidence codes: IBA biological aspect of ancestor; IEA electronic annotation

Genes annotated directly (4):
- fars2: acts upstream of or within, IEA | involved in, IBA
- farsa: acts upstream of or within, IEA | involved in, IBA
- farsb: acts upstream of or within, IEA | involved in, IBA
- lrrc47 (leucine rich repeat containing 47): acts upstream of or within, IEA

GO term: phenylalanyl-tRNA aminoacylation
The process of coupling phenylalanine to phenylalanyl-tRNA, catalyzed by phenylalanyl-tRNA synthetase. The phenylalanyl-tRNA synthetase is a class-II synthetase. However, unlike other class II enzymes, The activated amino acid is transferred to the 2'-OH group of a phenylalanine-accepting tRNA. The 2'-O-aminoacyl-tRNA will ultimately migrate to the 3' position via transesterification.
Identifier: GO:0006432
Parent terms: is a tRNA aminoacylation for protein translation
